Relations of Homo sapiens SART1 in MSigDB transcription factor motif sets, through Pathway Commons

SART1 has its expression controlled by ELK1; SP1.